Organism: Mus musculus
Source: DoRothEA, low-confidence levels D and E
Confidence scale: A (highest, curated) to E (lowest, predicted from motifs or co-expression)

Confidence E, positive mode of regulation (515):
1700003E16Rik, 2610028H24Rik, 4933405L10Rik, 6430571L13Rik, Aaas, Aamdc, Abca2, Abcb8, Abcb9, Abhd1, Abhd14a, Abhd14b, Acap3, Acbd4, Ace, Acox2, Adamts13, Adamtsl2, Adck1, Adgra2, Agpat1, Agrn, Aip, Akr1a1, Alad,
Alkbh7, Amot, Angptl4, Ankrd28, Arhgap15, Arhgap33, Arhgef40, Armc8, Arvcf, Asb9, Asic1, Aspa, Atf6, Atp5f1d, Atp5if1, Atp6v0e2, Azin2, B020011L13Rik, B3gnt9, B4gat1, Banf1, BC048507, Bcl7c, Bscl2, Btbd2,
Btbd6, Bzw1, C1qtnf2, C1qtnf6, Calm3, Camk2a, Cavin3, Cblb, Cc2d2a, Ccdc102a, Ccdc106, Ccdc159, Ccdc28b, Ccdc61, Ccm2l, Ccs, Cdk5, Cdv3, Cebpz, Cercam, Chadl, Chchd6, Chid1, Chrnb1, Chst14,
Cimip6, Clec11a, Clint1, Clip2, Cmbl, Cmtm5, Cnpy3, Cnpy4, Cog4, Col16a1, Col6a1, Commd6, Commd7, Cops6, Copz2, Coq4, Cpne2, Crip1, Ctbp1, Ctf1, Cul1, Cuta, Cxxc5, Cyb561a3, Cyp4a10,
Cyp4a30b, Cyp4a31, Cyp4a32, Cys1, Czib, D630003M21Rik, Dbp, Dcps, Ddah2, Ddx21, Dennd6b, Dgat1, Dgcr6, Dgkz, Dglucy, Dhrs1, Dhx15, Dhx36, Diaph1, Dmac1, Dnph1, Dnttip2, Dok4, Dynll1, Dyrk1b,
Echs1, Efemp2, Efs, Ehmt2, Eif3a, Ell2, Elp6, Emc10, Enpp3, Epb41l1, Epdr1, Ephx2, Etf1, Etv2, Exoc3l4, Exosc5, Fam117a, Fam178b, Fam181b, Fam50b, Fam78b, Fam89b, Fam98c, Fastk, Fbf1,
Fcgrt, Fgfbp3, Fhip2a, Fkbp2, Fkbp5, Fkbp8, Fkbp9, Flywch2, Foxo6, Foxs1, Gal3st1, Gal3st4, Galm, Galt, Gamt, Gipc1, Gjc2, Glul, Gnl3, Grpel1, Gsdmd, Gstk1, Gstm4, Haao, Hcfc1r1,
Hdac11, Hddc3, Hemk1, Hemk2, Hexim2, Hfe, Hibch, Hipk2, Hipk3, Hirip3, Hoxa3, Hsd3b7, Hvcn1, Iffo1, Ifi27, Ift27, Igsf8, Il11ra1, Il11ra2, Inf2, Ino80e, Inpp5j, Iqsec2, Isg15, Islr,
Itfg2, Kazald1, Kcmf1, Kdm8, Khdc1a, Khdc1b, Khdc1c, Khk, Kif15, Kif6, Klc4, Klhdc9, Klhl35, Ky, Lage3, Lamtor4, Larp1b, Ldlrap1, Ldoc1, Leng1, Lgals1, Lgals3bp, Lhpp, Llgl1, Lmf2,
Lpcat3, Lpcat4, Lrfn1, Lrfn4, Lrp3, Lrrc20, Lrrc45, Lrrc75a, Lrrc75b, Lrrn2, Lsm4, Ltb, Ltbp3, Ltbp4, Mad1l1, Maged1, Maged2, Mamstr, Man1b1, Man1c1, Man2b2, Maneal, Map1lc3b, Map2k2, Mapk10,
Marveld1, Mdga1, Metrn, Mettl26, Mgmt, Mib2, Misp3, Mmp11, Mmp15, Mmp23, Morn1, Mospd3, Mpnd, Mrpl34, Mrpl48, Mrps34, Msrb2, Mtmr11, Mvb12a, Mzt2, Naa38, Naaladl1, Nat14, Ncdn, Ndn,
Ndufa3, Ndufb7, Ndufc1, Ndufs7, Nek11, Nenf, Nhlrc4, Nipsnap1, Nle1, Nlgn3, Nme3, Nme4, Nosip, Noxa1, Nrep, Nrm, Nt5m, Nthl1, Nucb1, Nudt14, Nynrin, Oaf, Oas1a, Oas1b, Oas1c,
Oas1d, Oas1e, Oas1f, Oas1g, Oas1h, Oas3, Ocel1, Ogg1, Olfml1, Osbpl7, Osgepl1, Pacs2, Pafah1b3, Pagr1a, Pagr1b, Paqr4, Parp10, Parp3, Pcbp4, Pced1b, Pcolce, Pdlim2, Pdzd11, Pdzd7, Pecr,
Pgap2, Pgap3, Phc2, Phpt1, Pigu, Pin1, Pin1rt1, Pin4, Pip4k2b, Plac9, Pld3, Pld4, Plekhg5, Pmvk, Pnkd, Pnma8b, Podnl1, Podxl2, Ppcdc, Ppm1m, Ppp2r3d, Ppp2r5d, Prkar1b, Prmt2, Prmt7,
Prr12, Prxl2b, Psmd12, Psme4, Ptpa, Ptpn18, Ptx3, Pxmp4, Pyroxd2, Qdpr, Qprt, Rab3a, Rab40b, Rab7b, Rabep2, Ralgps1, Rarg, Rarres2, Rb1cc1, Rbck1, Rcor2, Rem1, Rex1bd, Rflna, Rgs11,
Rita1, Rnaseh2a, Rnf207, Rnf208, Rogdi, Rras, Rtl8a, Rtl8b, Rtl8c, Rusc1, Rxrg, S100b, Sardh, Scn2b, Scrn2, Scx, Selenbp1, Selenbp2, Selenoi, Selenow, Sema3b, Sema4f, Sema5b, Serf2, Sh2b1,
Sh3glb2, Sharpin, Shisa4, Sigirr, Sirt2, Sirt3, Slc16a2, Slc19a2, Slc22a17, Slc25a11, Slc25a45, Slc33a2, Slc36a4, Slc7a1, Slc7a2, Smarcal1, Smim1, Smo, Snapc2, Snupn, Sod2, Sox12, Spaca9, Spag8, Spatc1l,
Spin2d, Spin2e, Spin2f, Spin2g, Spon2, Spsb4, Sptbn4, Srd5a1, Ssbp4, Ssty1, Ssty2, St3gal2, Stmn3, Stoml1, Svbp, Syp, Tab1, Tapbpl, Tax1bp3, Tbcb, Tbk1, Tcea2, Tcea3, Tcp1, Tcta,
Tecr, Tedc1, Tet1, Thbs3, Them6, Tll2, Tmem107, Tmem143, Tmem14a, Tmem161a, Tmem175, Tmem218, Tmem219, Tmem221, Tmem25, Tmem39b, Tmem42, Tmem8b, Tnfsf12, Tnfsf4, Traf2, Trank1, Trappc1, Tril, Trim17,
Trip12, Trp53i13, Tsc2, Tspan4, Ttc36, Ttll1, Tysnd1, Uba7, Ube2d3, Ubqln1, Ubtf, Uqcc2, Usf2, Utp4, Vamp1, Vegfb, Vill, Vkorc1, Wapl, Wdr26, Wdr43, Xylt2, Ybx3, Yif1b, Zdhhc9,
Zfp141, Zfp362, Zfp386, Zfp414, Zfp423, Zfp428, Zfp511, Zfp618, Zfp688, Zfp719, Zfp800, Zfta, Zfyve19, Zmat5, Zpr1

Transcription factor: Zfp575 (zinc finger protein 575)
